Relations of Homo sapiens PRPF8 in curated interaction databases, through Pathway Commons (part 2 of 2)

PRPF8 interacts with RBBP6 (BioGRID) [PMID 32460013]; RBM14 (BioGRID) [PMID 35271311]; RBM22 (IntAct/BioGRID) [PMID 28502770, 28515276, 34079125]; RBM33 (BioGRID) [PMID 35271311]; RBM39 (BioGRID) [PMID 28302793, 35271311]; RBM42 (BioGRID) [PMID 35271311]; RBM48 (IntAct) [PMID 33509932]; RBM5 (IntAct/BioGRID) [PMID 22569250]; RBM6 (BioGRID) [PMID 35271311]; RBM8A (IntAct/BioGRID) [PMID 28502770, 35271311]; RBMX2 (IntAct) [PMID 33509932]; RC3H1 (BioGRID) [PMID 30209976]; RC3H2 (BioGRID) [PMID 30209976]; RCC2 (BioGRID) [PMID 28515276]; RCHY1 (BioGRID) [PMID 34091597]; RECQL4 (BioGRID) [PMID 29229926]; RIGI (BioGRID) [PMID 32513696]; RIOK1 (IntAct/BioGRID) [PMID 21081503, 27173435]; RNF113A (IntAct/BioGRID) [PMID 33509932, 35819319]; RNF123 (BioGRID) [PMID 29676528]; RNF2 (BioGRID) [PMID 24457600]; RNF20 (BioGRID) [PMID 31152661]; RNF31 (BioGRID) [PMID 27545878]; RNF4 (BioGRID) [PMID 29180619]; RNF40 (BioGRID) [PMID 35271311].
PRPF8 interacts with RNPS1 (BioGRID) [PMID 17353931, 26344197]; RNU11 (BioGRID) [PMID 15146077]; RNU12 (BioGRID) [PMID 15146077]; RPA1 (BioGRID) [PMID 24332808]; RPA2 (BioGRID) [PMID 24332808]; RPA3 (BioGRID) [PMID 24332808]; RPAP2 (HPRD) [PMID 16055720]; RPAP3 (BioGRID/HPRD) [PMID 16055720, 28515276, 34079125]; RPL10 (BioGRID) [PMID 28515276]; RPL10A (BioGRID) [PMID 28515276]; RPL11 (BioGRID) [PMID 28515276, 35831314]; RPL12 (BioGRID) [PMID 28515276]; RPL13 (BioGRID) [PMID 28515276]; RPL13A (BioGRID) [PMID 28515276]; RPL14 (BioGRID) [PMID 28515276]; RPL15 (BioGRID) [PMID 28515276]; RPL17 (BioGRID) [PMID 28515276]; RPL18 (BioGRID) [PMID 28515276]; RPL18A (BioGRID) [PMID 28515276]; RPL19 (BioGRID) [PMID 28515276]; RPL21 (BioGRID) [PMID 28515276]; RPL22 (BioGRID) [PMID 28515276]; RPL23 (BioGRID) [PMID 28515276]; RPL23A (BioGRID) [PMID 28515276]; RPL24 (BioGRID) [PMID 28515276].
PRPF8 interacts with RPL26 (BioGRID) [PMID 28515276]; RPL27 (BioGRID) [PMID 28515276]; RPL27A (BioGRID) [PMID 28515276]; RPL3 (BioGRID) [PMID 28515276]; RPL30 (BioGRID) [PMID 28515276]; RPL31 (BioGRID) [PMID 28515276]; RPL32 (BioGRID) [PMID 28515276]; RPL36 (BioGRID) [PMID 28515276]; RPL37A (BioGRID) [PMID 22939629]; RPL38 (BioGRID) [PMID 28515276]; RPL4 (BioGRID) [PMID 28515276]; RPL5 (BioGRID) [PMID 28515276]; RPL6 (BioGRID) [PMID 22939629, 28515276]; RPL7 (BioGRID) [PMID 28515276]; RPL7A (BioGRID) [PMID 28515276]; RPL8 (BioGRID) [PMID 28515276]; RPL9 (BioGRID) [PMID 28515276]; RPL9P7 (BioGRID) [PMID 28515276]; RPL9P8 (BioGRID) [PMID 28515276]; RPLP0 (BioGRID) [PMID 26344197, 28515276]; RPLP1 (BioGRID) [PMID 28515276]; RPLP2 (BioGRID) [PMID 28515276]; RPS10 (BioGRID) [PMID 28515276]; RPS11 (BioGRID) [PMID 28515276]; RPS12 (BioGRID) [PMID 28515276].
PRPF8 interacts with RPS13 (BioGRID) [PMID 28515276]; RPS14 (BioGRID) [PMID 22939629, 28515276]; RPS15A (BioGRID) [PMID 28515276]; RPS16 (BioGRID) [PMID 28515276]; RPS17 (BioGRID) [PMID 28515276]; RPS18 (BioGRID) [PMID 28515276]; RPS19 (BioGRID) [PMID 28515276]; RPS2 (BioGRID) [PMID 28515276]; RPS20 (BioGRID) [PMID 28515276]; RPS21 (BioGRID) [PMID 28515276]; RPS23 (BioGRID) [PMID 28515276]; RPS24 (BioGRID) [PMID 28515276]; RPS25 (BioGRID) [PMID 22939629, 28515276]; RPS26 (BioGRID) [PMID 28515276]; RPS27 (BioGRID) [PMID 28515276]; RPS27A (BioGRID) [PMID 28515276]; RPS3 (BioGRID) [PMID 28515276]; RPS3A (BioGRID/HPRD) [PMID 16055720, 28515276]; RPS4X (BioGRID) [PMID 28515276]; RPS5 (BioGRID) [PMID 28515276]; RPS6 (BioGRID) [PMID 28515276]; RPS7 (BioGRID) [PMID 28515276]; RPS8 (BioGRID) [PMID 28515276]; RPS9 (BioGRID) [PMID 28515276]; RPSA (BioGRID) [PMID 28515276].
PRPF8 interacts with RREB1 (IntAct/BioGRID) [PMID 30021884]; RRP1B (IntAct) [PMID 20926688]; RSRC1 (BioGRID) [PMID 28515276]; RTCB (BioGRID) [PMID 35271311]; RTF2 (BioGRID) [PMID 28515276]; RUVBL1 (BioGRID) [PMID 28515276, 28561026, 34079125]; RUVBL2 (BioGRID) [PMID 28515276, 28561026, 34079125, 35271311]; RYBP (IntAct) [PMID 34316702]; S100A9 (BioGRID) [PMID 22939629]; SART1 (IntAct/BioGRID) [PMID 11350945, 22939629, 26344197, 28515276, 30021884, 35271311]; SART3 (BioGRID) [PMID 22939629, 28515276, 35831314]; SCARB2 (IntAct/BioGRID) [PMID 26496610, 30833792]; SCNM1 (IntAct) [PMID 33509932]; SEC16A (BioGRID) [PMID 28515276]; SEPTIN2 (BioGRID) [PMID 22939629]; SEPTIN7 (BioGRID) [PMID 22939629]; SERBP1 (BioGRID) [PMID 28515276]; SERPINB2 (BioGRID/HPRD) [PMID 15346200]; SERPINB6 (BioGRID) [PMID 28515276]; SERPINH1 (BioGRID) [PMID 28515276]; SF3A1 (BioGRID) [PMID 22939629, 26344197, 28515276, 34079125, 35271311]; SF3A2 (IntAct/BioGRID) [PMID 17332742, 22939629, 35271311]; SF3A3 (BioGRID) [PMID 28515276]; SF3B1 (IntAct/BioGRID/HPRD) [PMID 15848144, 22939629, 28515276, 33509932, 35271311, 35831314]; SF3B2 (IntAct/BioGRID) [PMID 22365833, 28515276, 33509932, 35831314].
PRPF8 interacts with SF3B3 (IntAct/BioGRID/HPRD) [PMID 15848144, 22939629, 26344197, 28515276, 33509932, 35831314]; SF3B4 (IntAct/BioGRID) [PMID 22365833, 28515276, 33509932, 35831314]; SF3B5 (IntAct/BioGRID) [PMID 33509932, 35831314]; SF3B6 (IntAct/BioGRID) [PMID 22939629, 28515276, 33509932, 35831314]; SFN (BioGRID) [PMID 28515276]; SFPQ (BioGRID/HPRD) [PMID 11060040, 15848144, 28515276]; SHMT2 (BioGRID) [PMID 22658674]; SIRT6 (BioGRID) [PMID 24169447]; SIRT7 (BioGRID) [PMID 22586326]; SKP1 (BioGRID) [PMID 28515276]; SLC22A2 (BioGRID) [PMID 31318583]; SLC25A1 (BioGRID) [PMID 28515276]; SLC25A10 (BioGRID) [PMID 28515276]; SLC25A11 (BioGRID) [PMID 28515276]; SLC25A3 (BioGRID) [PMID 28515276]; SLC25A5 (BioGRID) [PMID 28515276]; SLC25A6 (BioGRID) [PMID 28515276]; SLC3A2 (BioGRID) [PMID 28515276]; SLC4A1AP (BioGRID) [PMID 28515276]; SLC7A6OS (BioGRID) [PMID 28515276, 28561026]; SLU7 (IntAct/BioGRID) [PMID 22365833, 28502770]; SMARCC1 (BioGRID/HPRD) [PMID 16055720, 28515276]; SMC1A (BioGRID) [PMID 28515276]; SMC2 (HPRD) [PMID 11060040]; SMC4 (BioGRID) [PMID 28515276].
PRPF8 interacts with SMU1 (IntAct/BioGRID) [PMID 22939629, 27173435, 28515276]; SNAI1 (BioGRID) [PMID 29331416]; SNCA (BioGRID) [PMID 36634849]; SND1 (IntAct/DIP/BioGRID) [PMID 17632523]; SNIP1 (IntAct/BioGRID) [PMID 30404004, 33509932]; SNRNP200 (IntAct/DIP/BioGRID/HPRD) [PMID 9774689, 15848144, 16723661, 17317632, 22939629, 23704370 and 9 more]; SNRNP40 (IntAct/BioGRID) [PMID 9774689, 16723661, 17353931, 22939629, 26186194, 26344197 and 8 more]; SNRNP70 (BioGRID) [PMID 22939629, 26344197, 29802200]; SNRPA (BioGRID) [PMID 35271311]; SNRPA1 (IntAct/BioGRID/HPRD) [PMID 15848144, 22939629, 26344197, 28502770, 28515276]; SNRPB (IntAct/BioGRID) [PMID 17353931, 28502770, 28515276, 33509932, 33961781, 34079125 and 2 more]; SNRPB2 (IntAct/BioGRID) [PMID 28502770, 35271311]; SNRPC (BioGRID) [PMID 35271311]; SNRPD1 (IntAct/BioGRID) [PMID 22939629, 28502770, 28515276, 33509932, 35271311, 35831314]; SNRPD2 (IntAct/BioGRID) [PMID 22939629, 28502770, 28515276, 33509932, 34079125, 35271311 and 1 more]; SNRPD3 (IntAct/BioGRID) [PMID 22939629, 26344197, 28502770, 28515276, 33509932, 33961781 and 1 more]; SNRPE (IntAct/BioGRID) [PMID 22939629, 26344197, 28502770, 28514442, 28515276, 33509932 and 2 more]; SNRPF (IntAct/BioGRID) [PMID 28502770, 28514442, 28515276, 33509932, 33961781, 35271311]; SNRPG (IntAct/BioGRID) [PMID 28502770, 28514442, 28515276, 33509932, 33961781]; SNRPGP15 (IntAct) [PMID 28514442]; SNRPN (IntAct/BioGRID) [PMID 28514442, 28515276, 33961781]; SNW1 (IntAct/BioGRID) [PMID 12840015, 20467437, 26344197, 28502770, 28515276, 33509932 and 2 more]; SOX2 (BioGRID) [PMID 34732716]; SPDL1 (BioGRID) [PMID 30258100]; SPINK5 (BioGRID) [PMID 28515276].
PRPF8 interacts with SRP14 (BioGRID) [PMID 28515276]; SRP9 (BioGRID) [PMID 28515276]; SRPK1 (IntAct/BioGRID/HPRD) [PMID 15034300, 35831314]; SRPK2 (IntAct/BioGRID) [PMID 26344197, 32707033]; SRRM1 (IntAct/BioGRID) [PMID 10809668, 16159877, 33509932]; SRRM2 (IntAct/BioGRID) [PMID 26344197, 28502770, 28515276, 33509932, 34079125]; SRSF1 (BioGRID/HPRD) [PMID 15848144, 28515276]; SRSF2 (BioGRID) [PMID 28515276]; SRSF3 (BioGRID) [PMID 28515276]; SRSF5 (BioGRID) [PMID 28515276]; SRSF7 (HPRD) [PMID 16055720]; SSR4 (BioGRID) [PMID 28515276]; SSRP1 (IntAct/BioGRID/HPRD) [PMID 15034300, 35271311, 35831314]; STAU1 (BioGRID) [PMID 23125841, 30948266, 36232890]; STIP1 (BioGRID) [PMID 28515276, 33239621, 34079125]; STUB1 (BioGRID) [PMID 28515276, 34079125]; SUMO2 (BioGRID) [PMID 32786267]; SUPT16H (BioGRID) [PMID 22939629]; SUPT5H (BioGRID) [PMID 35271311]; SUZ12 (BioGRID) [PMID 24457600]; SYF2 (IntAct) [PMID 28502770]; SYNCRIP (BioGRID) [PMID 28515276]; TARDBP (IntAct) [PMID 32814053]; TCERG1 (BioGRID) [PMID 28515276, 34079125]; TCF3 (BioGRID) [PMID 22354994].
PRPF8 interacts with TCOF1 (HPRD) [PMID 15848144]; TCP1 (BioGRID) [PMID 28515276]; TECPR1 (IntAct/BioGRID) [PMID 30021884]; TF (DIP) [PMID 21209336]; TFIP11 (IntAct/BioGRID) [PMID 24304693, 28515276]; THRAP3 (HPRD) [PMID 16055720]; TIMM50 (BioGRID) [PMID 28515276]; TIPARP (BioGRID) [PMID 35439318]; TJP1 (HPRD) [PMID 11060040]; TMEM33 (BioGRID) [PMID 28515276]; TMPO (BioGRID) [PMID 28902428]; TNIP2 (BioGRID) [PMID 27609421]; TOP1 (IntAct/BioGRID/HPRD) [PMID 15848144, 35271311]; TOP2A (IntAct/BioGRID/HPRD) [PMID 15034300, 15848144, 35831314]; TP53 (BioGRID) [PMID 31152661, 32807901]; TPGS1 (BioGRID) [PMID 34079125]; TPI1 (BioGRID) [PMID 28515276]; TPM3 (BioGRID) [PMID 33961781]; TRIM25 (BioGRID) [PMID 29117863]; TRIM28 (BioGRID) [PMID 29955894]; TRIM31 (BioGRID) [PMID 34650049]; TRIM33 (BioGRID) [PMID 36261009]; TRIM55 (BioGRID) [PMID 22939629]; TRIM67 (BioGRID) [PMID 36215168]; TSR1 (BioGRID) [PMID 28515276].
PRPF8 interacts with TSSC4 (IntAct/BioGRID) [PMID 26186194, 28514442, 28515276, 28561026, 33961781, 34079125]; TTC27 (BioGRID) [PMID 26472760, 28515276, 33961781]; TUBA1B (BioGRID) [PMID 28515276]; TUBA1C (BioGRID) [PMID 28515276]; TUBA4A (BioGRID) [PMID 26344197, 28515276]; TUBB (BioGRID) [PMID 28515276, 35831314]; TUBB4B (BioGRID) [PMID 28515276]; TXN (BioGRID) [PMID 28515276]; TXNDC5 (BioGRID) [PMID 28515276]; TXNL1 (BioGRID) [PMID 34079125]; TXNL4A (BioGRID) [PMID 28515276, 33961781, 35271311]; U2AF1 (BioGRID/HPRD) [PMID 11060040, 22939629]; U2AF2 (BioGRID/HPRD) [PMID 11060040, 26641092, 35271311]; U2SURP (BioGRID) [PMID 35831314]; UBAC2 (BioGRID) [PMID 34079125]; UBC (BioGRID) [PMID 20595234]; UBE2I (BioGRID) [PMID 19596686]; UBL5 (IntAct) [PMID 25092792]; UBR4 (BioGRID) [PMID 35831314]; UBR5 (BioGRID) [PMID 31365120, 35831314]; UFL1 (BioGRID) [PMID 32807901]; UHRF1 (BioGRID) [PMID 28803780]; UPF1 (DIP) [PMID 21209336]; URI1 (BioGRID/HPRD) [PMID 16055720, 28515276, 28561026]; URM1 (IntAct/DIP) [PMID 21209336].
PRPF8 interacts with USP14 (BioGRID) [PMID 30425250]; USP39 (IntAct/BioGRID) [PMID 19615732, 28515276, 35271311]; USP47 (DIP) [PMID 21209336]; USP7 (BioGRID) [PMID 36243803]; USP9X (BioGRID) [PMID 26344197, 35831314]; UXT (BioGRID) [PMID 28515276]; VARS1 (BioGRID) [PMID 28515276]; VCAM1 (IntAct/BioGRID) [PMID 19738201, 22623428]; VCP (BioGRID) [PMID 28515276]; VIM (BioGRID) [PMID 28515276]; VIRMA (BioGRID) [PMID 29507755]; VTN (BioGRID) [PMID 22939629]; VWA8 (BioGRID) [PMID 28515276]; WBP11 (BioGRID) [PMID 28515276]; WBP2 (HPRD) [PMID 16055720]; WDR5 (BioGRID) [PMID 33022573]; WDR83 (IntAct/BioGRID) [PMID 22365833]; WWOX (BioGRID) [PMID 24550385]; WWP2 (BioGRID) [PMID 31048545]; XAB2 (IntAct/BioGRID) [PMID 28502770, 28515276, 34079125]; XPNPEP3 (BioGRID) [PMID 28515276]; XRCC5 (BioGRID) [PMID 28515276]; XRCC6 (BioGRID) [PMID 28515276]; YAP1 (BioGRID) [PMID 25796446]; YBX1 (BioGRID/HPRD) [PMID 16055720, 28515276, 35831314].
PRPF8 interacts with YWHAQ (BioGRID) [PMID 28515276]; YWHAZ (BioGRID) [PMID 28515276]; ZBTB2 (BioGRID) [PMID 33301849]; ZBTB46 (BioGRID) [PMID 26186194]; ZBTB7B (BioGRID) [PMID 20810990]; ZC3H18 (BioGRID) [PMID 28515276, 29298432]; ZDHHC5 (IntAct) [PMID 31402609]; ZGPAT (BioGRID) [PMID 28515276, 28878014]; ZMYND11 (BioGRID) [PMID 25263594]; ZNF185 (IntAct/BioGRID) [PMID 30021884]; ZNF746 (BioGRID) [PMID 25315684]; ZNF830 (IntAct/BioGRID) [PMID 22365833]; ZNHIT2 (BioGRID) [PMID 28515276, 28561026]; ZRANB1 (BioGRID) [PMID 35944360]; ZUP1 (BioGRID) [PMID 29563501].
PRPF8 is in a complex with ABCF2 (CORUM) [PMID 12840015]; ACIN1 (CORUM) [PMID 12226669]; ALYREF (CORUM) [PMID 11991638, 12226669]; AQR (CORUM) [PMID 11991638, 12226669]; BCAS2 (CORUM) [PMID 12226669]; BUD13 (CORUM) [PMID 12226669]; BUD31 (CORUM) [PMID 12226669]; CACTIN (CORUM) [PMID 11991638, 12226669]; CD2BP2 (CORUM) [PMID 12226669]; CDC40 (CORUM) [PMID 11991638, 12226669]; CDC5L (CORUM) [PMID 11991638, 12226669, 12840015]; CDK12 (CORUM) [PMID 12226669]; CFAP20 (CORUM) [PMID 12226669]; CIRBP (CORUM) [PMID 12226669]; CPSF6 (CORUM) [PMID 12226669]; CRNKL1 (CORUM) [PMID 11991638, 12226669]; CTNNBL1 (CORUM) [PMID 12226669]; CWC15 (CORUM) [PMID 11991638, 12226669]; CWC22 (CORUM) [PMID 11991638, 12226669]; CWC27 (CORUM) [PMID 11991638]; DDB1 (CORUM) [PMID 12840015]; DDX17 (CORUM) [PMID 12226669]; DDX21 (CORUM) [PMID 15034300]; DDX23 (IntAct/CORUM) [PMID 11991638, 12226669, 12840015, 14681455, 26912367, 30765414 and 1 more]; DDX39B (CORUM) [PMID 12226669].
PRPF8 is in a complex with DDX3X (CORUM) [PMID 12226669]; DDX41 (CORUM) [PMID 11991638, 12226669]; DDX46 (CORUM) [PMID 12226669]; DDX5 (CORUM) [PMID 11991638, 12226669]; DHX15 (CORUM) [PMID 12226669, 15146077]; DHX16 (CORUM) [PMID 12226669]; DHX35 (CORUM) [PMID 11991638]; DHX38 (CORUM) [PMID 11991638, 12226669]; DHX8 (CORUM) [PMID 11991638, 12226669]; DHX9 (CORUM) [PMID 12226669, 15034300]; DNAJC8 (CORUM) [PMID 12226669]; EEF1A1 (CORUM) [PMID 12840015]; EEF1G (CORUM) [PMID 12840015]; EFTUD2 (IntAct/CORUM) [PMID 11991638, 12226669, 12840015, 14681455, 26912367, 30765414 and 1 more]; EIF4A3 (CORUM) [PMID 11991638, 12226669]; ESS2 (CORUM) [PMID 11991638, 12226669]; FRG1 (CORUM) [PMID 11991638]; GPATCH1 (CORUM) [PMID 11991638]; HNRNPA1 (CORUM) [PMID 11991638]; HNRNPA2B1 (CORUM) [PMID 11991638]; HNRNPA3 (CORUM) [PMID 11991638]; HNRNPC (CORUM) [PMID 11991638, 15034300]; HNRNPF (CORUM) [PMID 11991638]; HNRNPH1 (CORUM) [PMID 11991638]; HNRNPK (CORUM) [PMID 11991638].
PRPF8 is in a complex with HNRNPM (CORUM) [PMID 11991638]; HNRNPR (CORUM) [PMID 11991638]; HNRNPU (CORUM) [PMID 11991638, 12840015]; HSPA5 (CORUM) [PMID 12840015]; HTATSF1 (CORUM) [PMID 12226669]; IGF2BP3 (CORUM) [PMID 12226669]; IK (CORUM) [PMID 12226669]; ISY1 (CORUM) [PMID 11991638, 12226669]; LSM2 (IntAct/CORUM) [PMID 11991638, 12226669, 14681455, 26912367, 30765414, 30975767]; LSM3 (IntAct/CORUM) [PMID 11991638, 12226669, 14681455, 26912367, 30765414, 30975767]; LSM4 (IntAct/CORUM) [PMID 12226669, 14681455, 26912367, 30765414, 30975767]; LSM5 (IntAct) [PMID 14681455, 26912367, 30765414, 30975767]; LSM6 (IntAct/CORUM) [PMID 12226669, 14681455, 26912367, 30765414, 30975767]; LSM7 (IntAct/CORUM) [PMID 12226669, 14681455, 26912367, 30765414, 30975767]; LSM8 (IntAct) [PMID 14681455, 26912367, 30765414, 30975767]; LUC7L3 (CORUM) [PMID 12226669]; MAGOH (CORUM) [PMID 11991638, 12226669]; MATR3 (CORUM) [PMID 12840015]; MFAP1 (CORUM) [PMID 12226669]; MOV10 (CORUM) [PMID 12226669]; MSH2 (CORUM) [PMID 12840015]; MTREX (CORUM) [PMID 11991638, 12226669]; NCBP1 (CORUM) [PMID 12226669]; NCBP2 (CORUM) [PMID 12226669]; NUDT21 (CORUM) [PMID 12226669].
PRPF8 is in a complex with PABPC1 (CORUM) [PMID 11991638, 12226669]; PAXBP1 (CORUM) [PMID 12226669]; PDCD7 (CORUM) [PMID 15146077]; PFKL (CORUM) [PMID 12840015]; PLRG1 (CORUM) [PMID 11991638, 12226669]; PNN (CORUM) [PMID 11991638]; PPIE (CORUM) [PMID 11991638, 12226669]; PPIH (CORUM) [PMID 12226669]; PPIL1 (CORUM) [PMID 11991638, 12226669]; PPIL2 (CORUM) [PMID 12226669]; PPIL3 (CORUM) [PMID 11991638, 12226669]; PPM1G (CORUM) [PMID 12226669]; PPWD1 (CORUM) [PMID 11991638, 12226669]; PRP4K (CORUM) [PMID 11991638, 12226669]; PRPF18 (CORUM) [PMID 12226669]; PRPF19 (CORUM) [PMID 11991638, 12226669]; PRPF3 (CORUM) [PMID 12226669]; PRPF31 (IntAct/CORUM) [PMID 12226669, 14681455, 26912367, 30765414, 30975767]; PRPF4 (IntAct/CORUM) [PMID 12226669, 14681455, 26912367, 30765414, 30975767]; PRPF40A (CORUM) [PMID 12226669]; PRPF6 (IntAct/CORUM) [PMID 11991638, 12226669, 14681455, 26912367, 30765414, 30975767]; PUF60 (CORUM) [PMID 12226669]; RALY (CORUM) [PMID 11991638]; RBM15 (CORUM) [PMID 12226669]; RBM17 (CORUM) [PMID 12226669].
PRPF8 is in a complex with RBM22 (CORUM) [PMID 11991638, 12226669]; RBM25 (CORUM) [PMID 12226669]; RBM39 (CORUM) [PMID 12226669]; RBM42 (IntAct) [PMID 14681455, 26912367, 30765414, 30975767]; RBM8A (CORUM) [PMID 11991638, 12226669]; RBMX (CORUM) [PMID 11991638]; RNPC3 (CORUM) [PMID 15146077]; RNPS1 (CORUM) [PMID 12226669]; SART1 (IntAct/CORUM) [PMID 11991638, 12226669, 14681455, 26912367, 30765414, 30975767]; SF1 (CORUM) [PMID 12226669]; SF3A1 (CORUM) [PMID 11991638, 12226669]; SF3A2 (CORUM) [PMID 11991638, 12226669]; SF3A3 (CORUM) [PMID 11991638, 12226669]; SF3B1 (CORUM) [PMID 11991638, 12226669, 15146077]; SF3B2 (CORUM) [PMID 11991638, 12226669, 15146077]; SF3B3 (CORUM) [PMID 11991638, 12226669, 15146077]; SF3B4 (CORUM) [PMID 12226669, 15146077]; SF3B5 (CORUM) [PMID 15146077]; SF3B6 (CORUM) [PMID 12226669, 15146077]; SFPQ (CORUM) [PMID 12840015]; SLU7 (CORUM) [PMID 11991638, 12226669]; SMNDC1 (CORUM) [PMID 12226669]; SMU1 (CORUM) [PMID 12226669]; SNRNP200 (IntAct/CORUM) [PMID 11991638, 12226669, 12840015, 14681455, 26912367, 30765414 and 1 more]; SNRNP25 (CORUM) [PMID 15146077].
PRPF8 is in a complex with SNRNP27 (IntAct/CORUM) [PMID 12226669, 14681455, 26912367, 30765414, 30975767]; SNRNP35 (CORUM) [PMID 15146077]; SNRNP40 (IntAct/CORUM) [PMID 11991638, 12226669, 14681455, 26912367, 30765414, 30975767]; SNRNP48 (CORUM) [PMID 15146077]; SNRNP70 (CORUM) [PMID 12226669]; SNRPA (IntAct/CORUM) [PMID 12226669, 14681455, 26912367, 30765414, 30975767]; SNRPA1 (CORUM) [PMID 11991638, 12226669]; SNRPB (IntAct/CORUM) [PMID 11991638, 12226669, 14681455, 15146077, 26912367, 30765414 and 1 more]; SNRPB2 (CORUM) [PMID 11991638, 12226669]; SNRPC (CORUM) [PMID 12226669]; SNRPD1 (IntAct/CORUM) [PMID 11991638, 12226669, 14681455, 15146077, 26912367, 30765414 and 1 more]; SNRPD2 (IntAct/CORUM) [PMID 11991638, 12226669, 14681455, 15146077, 26912367, 30765414 and 1 more]; SNRPD3 (IntAct/CORUM) [PMID 11991638, 12226669, 14681455, 15146077, 26912367, 30765414 and 1 more]; SNRPE (IntAct/CORUM) [PMID 11991638, 12226669, 14681455, 15146077, 26912367, 30765414 and 1 more]; SNRPF (IntAct/CORUM) [PMID 11991638, 12226669, 14681455, 15146077, 26912367, 30765414 and 1 more]; SNRPG (IntAct/CORUM) [PMID 11991638, 12226669, 14681455, 15146077, 26912367, 30765414 and 1 more]; SNU13 (IntAct/CORUM) [PMID 12226669, 14681455, 26912367, 30765414, 30975767]; SNW1 (CORUM) [PMID 11991638, 12226669, 12840015]; SPEN (CORUM) [PMID 12226669]; SRPK1 (CORUM) [PMID 15034300]; SRRM1 (CORUM) [PMID 10809668, 11991638, 12226669]; SRRM2 (CORUM) [PMID 11991638, 12226669]; SRRT (CORUM) [PMID 12226669]; SRSF1 (CORUM) [PMID 11991638, 12226669]; SRSF11 (CORUM) [PMID 12226669].
PRPF8 is in a complex with SRSF2 (CORUM) [PMID 12226669]; SRSF3 (CORUM) [PMID 12226669]; SRSF4 (CORUM) [PMID 12226669]; SRSF5 (CORUM) [PMID 12226669]; SRSF6 (CORUM) [PMID 12226669]; SRSF7 (CORUM) [PMID 12226669]; SRSF9 (CORUM) [PMID 12226669]; SSRP1 (CORUM) [PMID 15034300]; SYF2 (CORUM) [PMID 11991638, 12226669]; SYNCRIP (CORUM) [PMID 11991638]; TCERG1 (CORUM) [PMID 12226669]; TFIP11 (CORUM) [PMID 11991638, 12226669]; THOC1 (CORUM) [PMID 12226669]; THOC2 (CORUM) [PMID 12226669]; THOC3 (CORUM) [PMID 12226669]; THOC5 (CORUM) [PMID 12226669]; THOC6 (CORUM) [PMID 12226669]; THOC7 (CORUM) [PMID 12226669]; TOP2A (CORUM) [PMID 15034300]; TRA2B (CORUM) [PMID 12226669]; TRIR (CORUM) [PMID 12226669]; TUBB (CORUM) [PMID 12840015]; TXNL4A (IntAct/CORUM) [PMID 12226669, 14681455, 26912367, 30765414, 30975767]; U2AF1 (CORUM) [PMID 11991638, 12226669]; U2AF2 (CORUM) [PMID 12226669].
PRPF8 is in a complex with U2SURP (CORUM) [PMID 12226669]; UBR5 (CORUM) [PMID 12840015]; USP39 (IntAct/CORUM) [PMID 12226669, 14681455, 26912367, 30765414, 30975767]; VIRMA (CORUM) [PMID 12226669]; WBP11 (CORUM) [PMID 12226669]; WDR83 (CORUM) [PMID 11991638]; WTAP (CORUM) [PMID 12226669]; XAB2 (CORUM) [PMID 11991638, 12226669]; YBX1 (CORUM) [PMID 15146077]; ZCCHC8 (CORUM) [PMID 11991638]; ZCRB1 (CORUM) [PMID 15146077]; ZMAT5 (CORUM) [PMID 15146077]; ZNF207 (CORUM) [PMID 12226669]; ZRSR2 (CORUM) [PMID 15146077].